Structure: larval antenno-maxillary sensory complex
Species: Drosophila melanogaster
Database: Alliance of Genome Resources curated wild-type expression
Description: A cluster of sense organs on a protuberance on either side of the anterior tip of the larval head. It contains the dorsal organ, the terminal organ and the ventral organ.
Identifier: FBbt:00002640
Synonyms: larval antennomaxillary complex
Parent terms: is a sensory cluster; part of larval head
Child terms with annotated genes: dorsal organ (12); terminal organ (38); ventral organ (2)

Genes expressed here (56):
- acj6 (abnormal chemosensory jump 6): (embryonic stage 14, immunohistochemistry) PMID:10804181; (embryonic stage 13, immunohistochemistry) PMID:10804181
- amon (amontillado): (embryonic stage 17, northern) PMID:10436051
- amos (absent MD neurons and olfactory sensilla): (embryonic stage, RNA in situ) PMID:10707973; (embryonic stage, RNA in situ) PMID:10707972
- AP-2alpha (Adaptor Protein complex 2, alpha subunit): (embryonic stage 14, western) PMID:9285813; (embryonic stage 15, western) PMID:9285813; 2 more
- Arl6 (ADP ribosylation factor-like 6): (larval stage, in situ reporter) PMID:15137945
- BBS1 (Bardet-Biedl syndrome 1): (larval stage, in situ reporter) PMID:15137945
- BBS4 (Bardet-Biedl syndrome 4): (larval stage, in situ reporter) PMID:15137945
- BBS5 (Bardet-Biedl syndrome 5): (larval stage, in situ reporter) PMID:15137945
- BBS8 (Bardet-Biedl syndrome 8): (larval stage, in situ reporter) PMID:15137945
- betaTub60D (beta-Tubulin at 60D): (embryonic stage 16, immunohistochemistry) PMID:11333234; (embryonic stage 15, immunohistochemistry) PMID:11333234
- bi (bifid): (embryonic stage 13, in situ reporter) PMID:9108065; (embryonic stage 17, RNA in situ) PMID:8325232
- blot (bloated tubules): (embryonic stage 16, RNA in situ) PMID:10433833
- blp (black pearl): (embryonic stage 17, in situ reporter) PMID:11179663; (embryonic stage 16, in situ reporter) PMID:11179663; 1 more
- brat (brain tumor): (embryonic stage 16, RNA in situ) PMID:10949924
- CaMKII (Calcium/calmodulin-dependent protein kinase II): (embryonic stage 17, RNA in situ) PMID:10403830; (embryonic stage 16, RNA in situ) PMID:10403830; 2 more
- CG1631 (uncharacterized protein): (embryonic stage 14, in situ reporter) PMID:12324946; (embryonic stage 15, in situ reporter) PMID:12324946; 3 more
- CG31776 (uncharacterized protein): (embryonic stage 16, RNA in situ) PMID:16251381; (embryonic stage 17, RNA in situ) PMID:16251381
- CG5359 (uncharacterized protein): (larval stage, in situ reporter) PMID:15137945
- ct (cut): (embryonic stage, in situ reporter) PMID:7789769; (embryonic stage 14, immunohistochemistry) PMID:2016040
- Delta (delta): (embryonic stage, immunohistochemistry) PMID:8330521
- ems (empty spiracles): (embryonic stage, RNA in situ) PMID:1376248
- Fur1 (Furin 1): (embryonic stage, RNA in situ) PMID:8491178
- Gdap1 (Gdap1): (first instar larval stage, in situ reporter) PMID:25122658; (embryonic stage 17, in situ reporter) PMID:25122658
- geko (geko): (wandering third instar larval stage, in situ reporter) PMID:10992166
- Gmap (Golgi microtubule-associated protein): (embryonic stage 16, RNA in situ) PMID:16904228
- IFT46 (Intraflagellar transport 46): (larval stage, in situ reporter) PMID:15137945
- IFT54 (Intraflagellar transport 54): (larval stage, in situ reporter) PMID:15137945
- kek1 (kekkon 1): (embryonic stage, northern) PMID:8812109; (embryonic stage 17, in situ reporter) PMID:8812109; 3 more
- mam (mastermind): (embryonic stage 17, immunohistochemistry) PMID:8725234
- Mgstl (Microsomal glutathione S-transferase-like): (embryonic stage 17, in situ reporter) PMID:12324946; (embryonic stage 15, in situ reporter) PMID:12324946; 3 more
- Msr-110 (Msr-110): (embryonic stage 11, northern) PMID:8562421
- Mvl (Malvolio): (embryonic stage 16, northern) PMID:7621816; (embryonic stage 16, in situ reporter) PMID:7621816
- Oseg1 (Outer segment 1): (larval stage, in situ reporter) PMID:15137945
- Oseg2 (Outer segment 2): (larval stage, in situ reporter) PMID:15137945
- Oseg4 (Outer segment 4): (larval stage, in situ reporter) PMID:15137945
- Oseg6 (Outer segment 6): (larval stage, in situ reporter) PMID:15137945
- pain (painless): (embryonic stage, RNA in situ) PMID:12705873; (embryonic stage 17, RNA in situ) PMID:20824071
- Pgant1 (Polypeptide N-Acetylgalactosaminyltransferase 1): (embryonic stage 17, RNA in situ) PMID:16251381; (embryonic stage 16, RNA in situ) PMID:16251381
- Pgant5 (Polypeptide N-Acetylgalactosaminyltransferase 5): (embryonic stage 17, RNA in situ) PMID:16251381; (embryonic stage 16, RNA in situ) PMID:16251381
- Pgant6 (Polypeptide N-Acetylgalactosaminyltransferase 6): (embryonic stage 17, RNA in situ) PMID:16251381; (embryonic stage 16, RNA in situ) PMID:16251381
- Pgant7 (Polypeptide N-Acetylgalactosaminyltransferase 7): (embryonic stage 16, RNA in situ) PMID:16251381; (embryonic stage 17, RNA in situ) PMID:16251381
- pros (prospero): (embryonic stage 13, in situ reporter) PMID:10777805; (second instar larval stage, in situ reporter) PMID:10777805; 4 more
- Rab3 (Rab3): (embryonic stage 15, northern) PMID:8229205; (embryonic stage 17, northern) PMID:8229205; 3 more
- Ras64B (Ras oncogene at 64B): (embryonic stage, RNA in situ) PMID:8404533
- rempA (reduced mechanoreceptor potential A): (larval stage, in situ reporter) PMID:15137945
- Rop (Ras opposite): (embryonic stage, RNA in situ) PMID:8404533
- Rx (Retinal Homeobox): (embryonic stage 16, RNA in situ) PMID:9482887; (embryonic stage 15, RNA in situ) PMID:9482887; 3 more
- sano (serrano): (larval stage, RT-PCR) PMID:25122890
- scb (scab): (embryonic stage 17, RNA in situ) PMID:9409675; (embryonic stage 16, RNA in situ) PMID:9409675; 1 more
- shi (shibire): (embryonic stage 16, RNA in situ) PMID:1478960; (embryonic stage 15, RNA in situ) PMID:1478960; 6 more
- sNPF-R (short neuropeptide F receptor): (embryonic stage 17, RNA in situ) PMID:12887405; (embryonic stage 16, RNA in situ) PMID:12887405
- Ten-a (Tenascin accessory): (embryonic stage 17, immunohistochemistry) PMID:12175511; (embryonic stage 14, immunohistochemistry) PMID:12175511; 2 more
- tipE (temperature-induced paralytic E): (embryonic stage, RNA in situ) PMID:7553842
- trx (trithorax): (embryonic stage, northern) PMID:7924996
- Ttc30 (Tetratricopeptide repeat domain 30): (larval stage, in situ reporter) PMID:15137945
- unc-119 (unc-119): (embryonic stage 17, RNA in situ) PMID:10858820; (embryonic stage 16, RNA in situ) PMID:10858820

Further genes annotated to more specific terms (42):
alpha-Man-Ia, Desi, Dll, Eaat2, eyg, Fas1, Galphaq, Gr21a, Gr28a, Gr28b, Gr2a, Gr32a, Gr66a, Ir25a, Ir56c, Ir60c, Ir76b, Ir7b, Ir7d, Ir7e, Ir7g, Ir94e, Ir94h, lncRNA:sphinx, nompC,
Optix, Or30a, Or42a, Or49a, Or63a, Or74a, Or85c, pdm2, ppk10, ppk11, ppk13, ppk19, ppk6, Ret, sNPF, spas, toe
